# developmental and epileptic encephalopathy 70

Organism: Saccharomyces cerevisiae S288C
Source: Alliance of Genome Resources disease annotations
Evidence codes: IEA electronic annotation

A developmental and epileptic encephalopathy characterized by onset in the first months of life of of epileptic spasms or seizures, hypsarrhythmia on EEG, severely delayed psychomotor development with impaired or absent walking and language skills, and moderate to severe intellectual impairment that has material basis in heterozygous mutation in the PHACTR1 gene on chromosome 6p24.1.

Associated genes (1):
- BNI4 (Bni4p): implicated via orthology, IEA based on PHACTR1 (Hsa)

Identifier: DOID:0112206
Synonyms: DEE70; early infantile epileptic encephalopathy 70; EIEE70; PHACTR1-related condition
Parent terms: is a early infantile epileptic encephalopathy; is a autosomal dominant disease; is a developmental and epileptic encephalopathy
